Organism: Homo sapiens
Source: Rat Genome Database disease ontology annotations
Evidence codes: IAGP association of genotype and phenotype

Genes annotated directly (1):
- RAB3GAP1 (RAB3 GTPase activating protein catalytic subunit 1): IAGP from ClinVar; IAGP from OMIM; IAGP from ClinVar PMID:18414213; 2 more

Disease: Martsolf Syndrome 2
An autosomal recessive disorder with the main features of congenital cataracts, mildly to severely impaired intellectual development, and facial dysmorphism. Caused by homozygous mutation in the gene encoding the catalytic subunit of RAB3 GTPase-activating protein (RAB3GAP1) on chromosome 2q21. (OMIM)
Identifier: DOID:9000980
Synonyms: MARTS2
Parent terms: is a Facies; is a Martsolf Syndrome
